Pericarditis
Homo sapiens, DisGeNET, all sources

UMLS: C0031046
Class: Disease or Syndrome

Score 0.3 or more (1):
- PRG4 (proteoglycan 4)

Score 0.1 to 0.3 (32):
STAT4, TNFRSF1A, CTLA4, IL10, MEFV, FAS, C4A, CCR1, DNASE1, FCGR2A, FCGR2B, HBA1, HBA2, HLA-B, HLA-DPA1, HLA-DPB1, HLA-DRB1, IL6, IL12A, MIF, PMM2, PRTN3, TLR4, KLRC4, TREX1,
PTPN22, ERAP1, NOD2, LACC1, IL23R, UBAC2, IL12A-AS1

Score below 0.1, mostly text-mined (18):
- IL1B (interleukin 1 beta)
- IL1A (interleukin 1 alpha)
- SMUG1 (single-strand-selective monofunctional uracil-DNA glycosylase 1)
- TRAF3IP2 (TRAF3 interacting protein 2)
- ADA (adenosine deaminase)
- CAT (catalase)
- CRP (C-reactive protein)
- IL1RN (interleukin 1 receptor antagonist)
- LEP (leptin)
- NT5E (5'-nucleotidase ecto)
- P2RX7 (purinergic receptor P2X 7)
- PLG (plasminogen)
- PTPN2 (protein tyrosine phosphatase non-receptor type 2)
- SNRNP70 (small nuclear ribonucleoprotein U1 subunit 70)
- TRIM21 (tripartite motif containing 21)
- CD274 (CD274 molecule)
- NLRP3 (NLR family pyrin domain containing 3)
- MIR1279 (microRNA 1279)
